# enhanced behavioral response to morphine

Organism: Mus musculus
Source: Mouse Genome Informatics, Mammalian Phenotype annotations of single-gene genotypes

increased sensitivity to morphine resulting in a behavioral response, such as induced hyperactivity or stereotypic behavior, or decreased dosage threshold for the appearance of the behavioral response

Genes whose perturbation gives this phenotype (4):
- Ppp1r14c (protein phosphatase 1, regulatory inhibitor subunit 14C): Ppp1r14c<tm1Uhl>/Ppp1r14c<tm1Uhl> PMID:19819304; Ppp1r14c<tm1Uhl>/Ppp1r14c<+> PMID:19819304
- Cckbr (cholecystokinin B receptor): Cckbr<tm1Tom>/Cckbr<tm1Tom> PMID:11403953
- Il6 (interleukin 6): Il6<tm1Poli>/Il6<tm1Poli> PMID:10215902
- Oprm1 (opioid receptor, mu 1): Oprm1<tm1Shlz>/Oprm1<tm1Shlz> PMID:21957251

Identifier: MP:0009753
Synonyms: enhanced behavioural response to morphine
Parent terms: is a enhanced behavioral response to addictive substance; is a abnormal behavioral response to morphine
